Organism: Mus musculus
Source: Alliance of Genome Resources curated wild-type expression
Aspect: anatomical structure

Genes expressed here (18):
- Inpp5f (inositol polyphosphate-5-phosphatase F): (TS25, RNA in situ) PMID:21424340
- Kirrel3 (kirre like nephrin family adhesion molecule 3): (TS25, RNA in situ) PMID:15908127
- Neo1 (neogenin): (TS24, RNA in situ) PMID:23457482; (TS24, immunohistochemistry) PMID:23457482
- Ntf3 (neurotrophin 3): (TS24, knock-in reporter) PMID:12815759; (TS25, knock-in reporter) PMID:12815759
- Or10a4 (olfactory receptor family 10 subfamily A member 4): (TS25, knock-in reporter) PMID:10559395
- Plp1 (proteolipid protein (myelin) 1): (TS25, immunohistochemistry) PMID:12966208
- Plxna2 (plexin A2): (TS24, RNA in situ) PMID:11241833
- Ptprd (protein tyrosine phosphatase receptor type D): (TS24, RNA in situ) PMID:9784606
- Rgma (repulsive guidance molecule family member A): (TS24, RNA in situ) PMID:23457482; (TS24, immunohistochemistry) PMID:23457482
- Rgmb (repulsive guidance molecule family member B): (TS24, immunohistochemistry) PMID:23457482; (TS24, RNA in situ) PMID:23457482
- Sall3 (spalt like transcription factor 3): (TS25, RNA in situ) PMID:18260139
- Sema4f (sema domain, immunoglobulin domain (Ig), TM domain, and short cytoplasmic domain): (TS24, RNA in situ) PMID:21945643
- Snca (synuclein, alpha): (TS24, immunohistochemistry) PMID:19885730
- Th (tyrosine hydroxylase): (TS24, immunohistochemistry) PMID:18260139
- Unc5a (unc-5 netrin receptor A): (TS24, RNA in situ) PMID:23457482
- Unc5b (unc-5 netrin receptor B): (TS24, RNA in situ) PMID:23457482
- Unc5c (unc-5 netrin receptor C): (TS24, RNA in situ) PMID:23457482
- Unc5d (unc-5 netrin receptor D): (TS24, RNA in situ) PMID:23457482

Structure: main olfactory bulb prospective glomerular layer
Identifier: EMAPA:36587
Parent terms: is a main olfactory bulb layer
